Set: GOBP_RNA_CAPPING
Species: Homo sapiens
Database: MSigDB 2026.2.Hs, GO biological process
Description: RNA capping
Exact source: GO:0036260

Members (17):
CMTR1 CMTR2 LSM10 LSM11 NCBP1 RAMAC RAMACL RNGTT RNMT SNRPB SNRPD1 SNRPD2 SNRPD3 SNRPE SNRPF SNRPG TGS1
